Organism: Homo sapiens
Source: Rat Genome Database disease ontology annotations
Evidence codes: IAGP association of genotype and phenotype

Genes annotated directly (1):
- POGLUT1 (protein O-glucosyltransferase 1): IAGP from ClinVar; IAGP from OMIM; IAGP from ClinVar PMID:24387993; 1 more

Disease: Dowling-Degos Disease 4
Identifier: DOID:9003079
Synonyms: DDD4
Parent terms: is a Dowling-Degos disease
